Gene list: Proteins with Altered Expression in Cancer-Associated Histone Deacetylation
Species: Homo sapiens
Database: Enrichr library Elsevier Pathway Collection
Set type: genes taking part in a curated pathway
Resource: http://www.transgene.ru/disease-pathways/

Genes (15):
CREBBP EP300 HDAC1 HDAC2 HDAC3 HDAC6 HDAC7 HDAC8 KAT2B KAT5 NCOA3 SIRT1 SIRT4 SIRT6 SIRT7
